Transcription factor: tsu (tsunagi)
Species: Drosophila melanogaster
Database: TFLink, small- and large-scale evidence

Targets (4):
CG31998, CG31998-RA, Hcf, PMCA
